Organism: Homo sapiens
Source: Probes & Drugs

Targets (4):
- FLT3 (fms related receptor tyrosine kinase 3): inhibitor; biochemical pActivity 5.81
- MAP3K1 (mitogen-activated protein kinase kinase kinase 1): inhibitor; biochemical pActivity 5.8
- PDGFRB (platelet derived growth factor receptor beta): inhibitor; biochemical pActivity 5.84
- TTN (titin): inhibitor; biochemical pActivity 6.0

Compound: SB-742352
